Organism: Saccharomyces cerevisiae S288C
Source: Alliance of Genome Resources disease annotations
Evidence codes: IEA electronic annotation

Associated genes (1):
- AMS1 (alpha-mannosidase): implicated via orthology, IEA based on MAN2C1 (Hsa)

Disease: congenital disorder of deglycosylation 2
A carbohydrate metabolic disorder characterized by variable associated features such as dysmorphic facies, impaired intellectual development, and brain anomalies, including polymicrogyria, interhemispheric cysts, hypothalamic hamartoma, callosal anomalies, and hypoplasia of brainstem and cerebellar vermis that has material basis in homozygous or compound heterozygous mutation in the MAN2C1 gene on chromosome 15q24.
Identifier: DOID:0060990
Synonyms: CDDG2; MAN2C1-RELATED DISORDER
Parent terms: is a autosomal recessive disease; is a congenital disorder of deglycosylation; is a intellectual disability; is a Facies; is a brain disease
